Intermediate severe Salla disease
Homo sapiens, Orphanet rare diseases and associated genes

Identifier: ORPHA:309331
Parent terms: is a Free sialic acid storage disease

Associated genes (1):
- SLC17A5 (solute carrier family 17 member 5): disease-causing germline mutation(s), PMID:20301643
